Organism: Rattus norvegicus
Source: Gene Ontology annotations
Aspect: cellular component
Evidence codes: IBA biological aspect of ancestor; IEA electronic annotation; ISO sequence orthology

Genes annotated directly (3):
- Brca1: part of, IBA; ISO
- Fanci (FA complementation group I): part of, IBA; IEA; ISO
- Cyren (cell cycle regulator of NHEJ): is active in, ISO

Genes annotated directly: part of, IEA; ISO (6):
Ascc2, Palb2, Msh5, Phf21a, Rcor1, Msh4

Genes annotated directly: part of, ISO (10):
Ascc1, Ascc3, Atm, Brca2, Fancd2, Fignl1, Firrm, Kdm1a, Rnf168, Tp53bp1

Further genes annotated to more specific terms (8):
Dclre1c Lig4 Nhej1 Paxx Prkdc Xrcc4 Xrcc5 Xrcc6

GO term: DNA repair complex
A protein complex involved in DNA repair processes including direct reversal, base excision repair, nucleotide excision repair, photoreactivation, bypass, double-strand break repair pathway, and mismatch repair pathway.
Identifier: GO:1990391
Synonyms: DNA damage repair complex
Parent terms: is a catalytic complex
Child terms with annotated genes: nonhomologous end joining complex (8)
